Organism: Mus musculus
Source: MSigDB 2026.2.Mm, GO biological process

Members (7):
- Nog (noggin)
- Ncstn (nicastrin)
- Chrd (chordin)
- Syt7 (synaptotagmin VII)
- Prrt2 (proline-rich transmembrane protein 2)
- Elovl4 (ELOVL fatty acid elongase 4)
- Snap25 (synaptosomal-associated protein 25)

Gene set: GOBP_SHORT_TERM_SYNAPTIC_POTENTIATION
short-term synaptic potentiation
Exact source: GO:1990926
